O-acetyltransferase activity
Homo sapiens, Harmonizome dataset GO Molecular Function Annotations 2025

Catalysis of the transfer of an acetyl group to an oxygen atom on the acceptor molecule. (Gene Ontology, GO_0016413)

Link: http://amigo.geneontology.org/amigo/term/GO:0016413
Set type: molecular function
Association: gene-molecular function associations from curated gene annotations
Measurement: association by literature curation

Genes (9):
- LPCAT1 (lysophosphatidylcholine acyltransferase 1)
- LPCAT4 (lysophosphatidylcholine acyltransferase 4)
- CRAT (carnitine O-acetyltransferase)
- SH2D3C (SH2 domain containing 3C)
- CASD1 (CAS1 domain sialic acid O acetyltransferase 1)
- LPCAT2 (lysophosphatidylcholine acyltransferase 2)
- GNPAT (glyceronephosphate O-acyltransferase)
- IFNB1 (interferon beta 1)
- SLC38A1 (solute carrier family 38 member 1)
